microRNA set: Sap30
Species: Mus musculus
Database: miEAA, miRTarBase mature

microRNAs (1):
mmu-miR-30e-5p
